Organism: Homo sapiens
Source: Enrichr library Rummagene signatures
Set type: gene sets mined from supplementary tables of open-access papers
Resource: https://rummagene.com/

Labelled down (24):
ABI3BP, ADAMTS5, CCL2, CCL7, CCN2, CCN4, CLEC3B, COL5A3, COMP, CRISPLD2, CXCL5, CXCL6, FMOD, GPNMB, MDK, NRP2, PCOLCE2, PTN, RSPO3, SFRP1, SLIT3, THBS4, TNXA, TNXB

Set: PMC5731705-pone.0189664.s004.xlsx-DN Vs control-GO 0008201
Study: PMC5731705
